# MICOS complex

Organism: Gallus gallus
Source: Gene Ontology annotations
Aspect: cellular component
Evidence codes: IBA biological aspect of ancestor; IEA electronic annotation

Mitochondrial inner membrane complex involved in maintenance of crista junctions, inner membrane architecture, and formation of contact sites to the outer membrane. In Saccharomyces cerevisiae the complex has six subunits: MIC10, MIC12, MIC19, MIC26, MIC27, and MIC60.

Genes annotated directly (5):
- CHCHD3 (coiled-coil-helix-coiled-coil-helix domain containing 3): part of, IEA; IBA
- C19orf70 (chromosome 19 open reading frame 70): part of, IBA; IEA
- APOO (apolipoprotein O): part of, IEA; IBA
- APOOL (apolipoprotein O like): part of, IEA; IBA
- IMMT (inner membrane mitochondrial protein): part of, IBA; IEA

Genes annotated directly: part of, IEA (4):
A0A8V0Y3E2, CHCHD10, CHCHD6, MINOS1

Identifier: GO:0061617
Synonyms: Fcj1 complex; MINOS complex; mitochondrial contact site and cristae organizing system; MitOS complex
Parent terms: is a inner mitochondrial membrane protein complex
